# Primary CD59 deficiency ORPHA:169464

Organism: Homo sapiens
Source: Enrichr library Orphanet Augmented 2021
Set type: genes associated with a disease
Resource: http://www.orphadata.org/

Genes (101):
- ARSJ (arylsulfatase family member J)
- PTPN21 (protein tyrosine phosphatase non-receptor type 21)
- NBL1 (NBL1, DAN family BMP antagonist)
- NTN4 (netrin 4)
- ITGA3 (integrin subunit alpha 3)
- FAP (fibroblast activation protein alpha)
- DSTN (destrin, actin depolymerizing factor)
- EFEMP1 (EGF-like fibulin extracellular matrix protein 1)
- PARVA (parvin alpha)
- LTBP2 (latent transforming growth factor beta binding protein 2)
- CAV2 (caveolin 2)
- PRSS23 (serine protease 23)
- S100A16 (S100 calcium binding protein A16)
- PALLD (palladin, cytoskeletal associated protein)
- EMP1 (epithelial membrane protein 1)
- PLAT (plasminogen activator, tissue type)
- PLS3 (plastin 3)
- ITGBL1 (integrin subunit beta like 1)
- IGFBP6 (insulin like growth factor binding protein 6)
- FN1 (fibronectin 1)
- MYOF (myoferlin)
- ANXA2 (annexin A2)
- SEPTIN10 (septin 10)
- LIMA1 (LIM domain and actin binding 1)
- ARL1 (ARF like GTPase 1)
- NT5E (5'-nucleotidase ecto)
- TGM2 (transglutaminase 2)
- EXT2 (exostosin glycosyltransferase 2)
- ASPH (aspartate beta-hydroxylase)
- SERPINE1 (serpin family E member 1)
- CD59 (CD59 molecule (CD59 blood group))
- CCN2 (cellular communication network factor 2)
- PXDC1 (PX domain containing 1)
- TNFAIP1 (TNF alpha induced protein 1)
- SCARB2 (scavenger receptor class B member 2)
- TM4SF1 (transmembrane 4 L six family member 1)
- S100A13 (S100 calcium binding protein A13)
- LAPTM4A (lysosomal protein transmembrane 4 alpha)
- SYNC (syncoilin, intermediate filament protein)
- PERP (p53 apoptosis effector related to PMP22)
- FHL2 (four and a half LIM domains 2)
- EGFR (epidermal growth factor receptor)
- SRPX (sushi repeat containing protein X-linked)
- AMOTL2 (angiomotin like 2)
- AFAP1L1 (actin filament associated protein 1 like 1)
- PLOD2 (procollagen-lysine,2-oxoglutarate 5-dioxygenase 2)
- HTRA1 (HtrA serine peptidase 1)
- PAM (peptidylglycine alpha-amidating monooxygenase)
- A4GALT (alpha 1,4-galactosyltransferase (P1PK blood group))
- SERPINB7 (serpin family B member 7)
- EHD2 (EH domain containing 2)
- P4HA2 (prolyl 4-hydroxylase subunit alpha 2)
- OSMR (oncostatin M receptor)
- RND3 (Rho family GTPase 3)
- HRCT1 (histidine rich carboxyl terminus 1)
- CRIM1 (cysteine rich transmembrane BMP regulator 1)
- EPAS1 (endothelial PAS domain protein 1)
- RHOC (ras homolog family member C)
- PPIC (peptidylprolyl isomerase C)
- LURAP1L (leucine rich adaptor protein 1 like)
- GNG12 (G protein subunit gamma 12)
- BCAR3 (BCAR3 adaptor protein, NSP family member)
- SPATS2L (spermatogenesis associated serine rich 2 like)
- VEGFC (vascular endothelial growth factor C)
- FRMD6 (FERM domain containing 6)
- ATP6V1D (ATPase H+ transporting V1 subunit D)
- MET (MET proto-oncogene, receptor tyrosine kinase)
- S100A2 (S100 calcium binding protein A2)
- EPS8 (EGFR pathway substrate 8, signaling adaptor)
- ERLEC1 (endoplasmic reticulum lectin 1)
- CD151 (CD151 molecule (Raph blood group))
- CAVIN1 (caveolae associated protein 1)
- CAV1 (caveolin 1)
- LMNA (lamin A/C)
- FAM114A1 (family with sequence similarity 114 member A1)
- TEAD1 (TEA domain transcription factor 1)
- RHBDF1 (rhomboid 5 homolog 1)
- WWTR1 (WW domain containing transcription regulator 1)
- ADAM9 (ADAM metallopeptidase domain 9)
- KDELR2 (KDEL endoplasmic reticulum protein retention receptor 2)
- CCN1 (cellular communication network factor 1)
- GPX8 (glutathione peroxidase 8 (putative))
- LAMB2 (laminin subunit beta 2)
- ARHGEF28 (Rho guanine nucleotide exchange factor 28)
- HRH1 (histamine receptor H1)
- S100A3 (S100 calcium binding protein A3)
- PLSCR4 (phospholipid scramblase 4)
- CAVIN3 (caveolae associated protein 3)
- COL12A1 (collagen type XII alpha 1 chain)
- ANXA5 (annexin A5)
- LAMB3 (laminin subunit beta 3)
- SRPX2 (sushi repeat containing protein X-linked 2)
- CD63 (CD63 molecule)
- EVA1A (eva-1 homolog A, regulator of programmed cell death)
- FKBP9 (FKBP prolyl isomerase 9)
- NNMT (nicotinamide N-methyltransferase)
- SDC4 (syndecan 4)
- ITGAV (integrin subunit alpha V)
- SNX7 (sorting nexin 7)
- PPP1R3C (protein phosphatase 1 regulatory subunit 3C)
- SNAI2 (snail family transcriptional repressor 2)
